Organism: Danio rerio
Source: Alliance of Genome Resources disease annotations
Evidence codes: IEA electronic annotation

Associated genes (2):
- smarcad1a (SNF2 related chromatin remodeling ATPase with DExD box 1a): implicated via orthology, IEA based on SMARCAD1 (Hsa)
- smarcad1b (SNF2 related chromatin remodeling ATPase with DExD box 1b): implicated via orthology, IEA based on SMARCAD1 (Hsa)

Disease: BASAN syndrome
An ectodermal dysplasia that is characterized by neonatal blisters and milia and congenital absence of dermatoglyphics on the hands and feet.
Identifier: DOID:0080725
Synonyms: ADERMATOGLYPHIA WITH CONGENITAL FACIAL MILIA AND ACRAL BLISTERS, DIGITAL CONTRACTURES, AND NAIL ABNORMALITIES; ECTODERMAL DYSPLASIA, ABSENT DERMATOGLYPHIC PATTERN, CHANGES IN NAILS, AND SIMIAN CREASE; ectodermal dysplasia, absent dermatoglyphics
Parent terms: is a ectodermal dysplasia; is a Malformed Nails
